GO term: IkappaB kinase complex binding
Species: Canis lupus familiaris
Database: Gene Ontology annotations
Description: Binding to a IkappaB kinase complex.
Identifier: GO:0106137
Parent terms: is a protein-containing complex binding
Aspect: molecular function
Evidence codes: IEA electronic annotation

Genes annotated directly (1):
- MAP3K13 (mitogen-activated protein kinase kinase kinase 13): enables, IEA
